Organism: Homo sapiens
Source: Harmonizome dataset TISSUES Text-mining Tissue Protein Expression Evidence Scores
Set type: tissue
Association: protein-tissue associations from automated text-mining of biomedical literature
Measurement: association by text-mining

Genes (8):
ENDOG, GCLC, RAC3, RAC1, HMOX1, GPX5, GPX4, GPX1

Gene set: spiral organ cell line
